Phenotype: absent temporal bone squamous part
Species: Mus musculus
Database: Mouse Genome Informatics, Mammalian Phenotype annotations of single-gene genotypes
Description: absence of the anterosuperior portion of the temporal bone that is thin, scale-like, and translucent and forms part of the lateral wall of the cranial vault
Identifier: MP:0004899
Synonyms: absent squama temporalis; absent squamosal bone; absent squamous bone; absent squamous part of temporal bone; absent squamous temporal bone; absent temporal squama
Parent terms: is a abnormal temporal bone squamous part morphology

Genes whose perturbation gives this phenotype (6):
- Chrd (chordin): Chrd<tm1Emdr>/Chrd<tm1Emdr> PMID:12810603
- Ednra (endothelin receptor type A): Ednra<tm7(Hand2)Hku>/Ednra<+> PMID:19017795
- Far (first arch): Far/Far PMID:7440954
- Mn1 (Mn1 proto-oncogene, transcriptional regulator): Mn1<tm1Ecz>/Mn1<tm1Ecz> PMID:15870292
- Pou3f3 (POU domain, class 3, transcription factor 3): Pou3f3<tm1Rmc>/Pou3f3<tm1Rmc> PMID:18697905
- Prrx1 (paired related homeobox 1): Prrx1<tm1Tex>/Prrx1<tm1Tex> PMID:7758948
